Organism: Homo sapiens
Source: Enrichr library DepMap CRISPR GeneDependency CellLines 2023
Set type: genes whose CRISPR knockout reduces the fitness of a cancer cell line
Resource: https://depmap.org/

Genes (518):
AAR2, AARS2, ADNP, ADSS2, AHCYL1, AIFM1, AKIRIN1, ANAPC13, ANKRD65, AP1M1, APC, ARF6, ARHGAP11A, ARHGAP45, ARID1A, ARID2, ARIH2, ARL8B, ARPP19, ARTN, ATG9A, ATIC, ATMIN, ATP13A1, ATP1B3,
ATP6V0E1, ATRX, AXIN1, BAZ1B, BCAP31, BCOR, BCS1L, BET1, BRAP, BRCA2, BRD7, BRIP1, BRPF1, BTAF1, C16orf86, C1orf122, C1QBP, CA5A, CAD, CAMLG, CARS2, CBFA2T3, CBFB, CCDC6, CCND2,
CCND3, CCNL2, CDC25A, CDH15, CDIN1, CDK6, CDS2, CEP131, CEP55, CEPT1, CFDP1, CHD8, CHKA, CIT, CITED2, CITED4, CKS2, CMC1, CMIP, CNIH4, CNOT2, COA5, COG4, COIL, COQ2,
COX10, COX11, COX5B, COX6C, COXFA4, CRYGD, CSF2RB, CSH2, CTC1, CYC1, CYP4F11, DAXX, DAZAP1, DCAF15, DDA1, DDI2, DGKD, DHODH, DHX29, DHX30, DIAPH1, DICER1, DLST, DMAC1, DNAJA1,
DNAJB6, DNAJC19, DNLZ, DPH1, DPY19L2, DPY30, DRAP1, DROSHA, DUSP10, EED, EEF1AKMT3, EEFSEC, EFR3A, EHMT2, EIF5B, ELF2, ELOF1, ENO1, EPC2, EPG5, ERG, FAAP20, FAF2, FAM117A, FAM168A,
FAM50A, FARS2, FBLIM1, FBXO7, FIS1, FLII, FLVCR1, FNDC10, FPGS, FRAT2, FUCA1, GART, GATA2, GATA3, GATAD2A, GET1, GET4, GLIS2, GMNN, GOLGA6B, GOLT1B, GPATCH1, GPI, GRK6, GSE1,
H2AC25, H2AC7, H2AC8, H3-3B, H3C11, H4C7, HCN2, HDAC5, HEATR3, HEMK2, HEXIM1, HHEX, HID1, HIF1AN, HIGD2A, HK2, HMGN1, HNRNPA0, HNRNPD, HNRNPF, HSD17B12, HUS1, IDH3A, IGF2BP1, IGLON5,
IKBKG, IKZF2, IMPDH2, INS, INTS15, IRF2BP2, IST1, JAK1, JAK2, JMJD6, KAT2A, KAT6A, KCNJ9, KCTD10, KDM5B, KDSR, KIFBP, KLHDC8A, KLHL11, KMT2B, KMT2D, KRT31, KRT33A, KRT83, KRTAP10-1,
KRTAP10-9, KRTAP4-3, KRTAP9-6, LAMTOR4, LCMT1, LCN6, LDB1, LDLR, LIG1, LIN28A, LLPH, LMO2, LRP8, LRRC37A3, LSM12, LSM14A, MAEA, MAPK6, MAPKAPK5, MARCHF5, MARCHF9, MARK2, MATN1, MATR3, MAZ,
MBD2, MCMBP, MEAF6, MED10, MED13, MED15, MED16, MED19, MED23, MED24, MED25, MED7, MEMO1, METTL1, MGAT1, MGAT2, MICOS10, MICOS13, MINDY2, MIOS, MIXL1, MLX, MPP3, MPRIP, MRE11,
MRPL11, MRPL14, MRPL17, MRPL19, MRPL28, MRPL9, MRPS15, MRPS18B, MRPS2, MRPS25, MRPS28, MRPS30, MT1X, MTHFD1, MTHFD2, MTR, MXRA7, MYB, MYBL2, MYCN, MZT2A, NAA30, NAA38, NAMPT, NCDN,
NCKAP5L, NDE1, NDUFA13, NDUFA2, NDUFV1, NFE2L3, NFRKB, NFYA, NGLY1, NIPBL, NMNAT1, NONO, NPB, NSFL1C, NSMCE1, NUP42, NUTM2A, OR1E2, OR2C3, OR2T2, OR4C46, OR4K1, PAOX, PCGF1, PCYT2,
PDE7A, PDS5A, PEX11B, PEX6, PFAS, PGBD2, PGM3, PGP, PHF12, PHF20, PHF6, PHIP, PI4KB, PIGH, PIGL, PIK3R4, PIM1, PLEKHM1, PMM2, POLR1G, POLR2M, PPCDC, PPCS, PRAMEF20, PRCC,
PRDM10, PRDX1, PROCA1, PRPF39, PRR12, PRRC2A, PSMF1, PSMG1, PSTK, PTMS, PTP4A2, PTPN7, PTTG1, PUM1, RAB1A, RABIF, RAD23B, RAD51B, RAD54L2, RANBP1, RANBP3, RARS2, RB1CC1, RBM10, RBM12,
RBM15, RBM33, RCOR1, REV1, REV3L, REXO2, RFC1, RFK, RGPD4, RHOA, RHOF, RMND5A, RNF168, RNF40, RPP25L, RPRD1B, RPS6KA1, RRAGA, RRAGC, RSPH9, RSRC2, RTTN, RUNX1, SAMD4B, SCG5,
SCO1, SDHA, SDHB, SELENOH, SEPHS2, SEPSECS, SETDB1, SFTA2, SHMT2, SIGLEC11, SIMC1, SINHCAF, SIRT7, SLC25A41, SLC25A51, SLC2A1, SLC30A9, SLC38A2, SLC3A2, SLC4A7, SLC5A3, SLC6A8, SLC7A1, SLC7A5, SLIRP,
SMARCA4, SMARCD1, SMIM3, SMIM7, SNRPA, SOS1, SP1, SP2, SPAG5, SPNS1, SPOP, SREK1, SRRM2, SSBP3, SSX5, STAG2, STAMBP, STAT5A, STAT5B, STK11, STK40, STN1, STX4, STXBP3, SUPT20H,
SUPT7L, SUZ12, TACC3, TADA1, TADA2B, TADA3, TAF5L, TAF6L, TAFAZZIN, TBC1D28, TBC1D5, TBL1XR1, TCEA1, TCERG1, TCF7L2, TEDC1, TEDC2, TEFM, TEN1, TFAP4, TFPT, THRAP3, TIPARP, TKT, TLE3,
TMEM178A, TMEM41B, TMEM54, TMSB10, TMX2, TOR1AIP2, TOX4, TPRKB, TRAF2, TRIM28, TRMT10C, TRMT6, TRNAU1AP, TRNP1, TSFM, TTC14, TUBB4B, TUBE1, TUBG2, TWNK, UBALD2, UBE2J2, UBE2K, UBE2S, UBE2V1,
UBE2Z, UBE4B, UBFD1, UCHL5, UMPS, UQCC3, UQCR10, UQCRB, USE1, USP32, USP48, VAPA, VCPIP1, VPS29, VPS52, VPS53, VTI1B, WAPL, WDR26, WDR4, WDR48, WDR59, WNT1, XAGE3, XRCC2,
YEATS2, YTHDF2, ZBTB16, ZBTB2, ZDHHC18, ZFC3H1, ZFPM1, ZMIZ1, ZMYM3, ZMYND8, ZNF148, ZNF281, ZNF479, ZNF592, ZNF638, ZNF730, ZNHIT1, ZZZ3

Set: M-07e
